Organism: Caenorhabditis elegans
Source: WormBase phenotype annotations

Genes whose perturbation gives this phenotype (3):
- nhr-31 (Nuclear hormone receptor family member nhr-31): (allele) WBPaper00035075
- pros-1 (Homeobox protein prospero homolog 1): (allele) WBPaper00028924
- unc-34 (VASP tetramerization domain-containing protein;VASP_tetra domain-containing protein;WH1 domain-containing protein): (allele) WB:WBVar00143110

Further genes annotated to more specific terms (42):
abi-1, adn-1, adn-2, arx-1, bltp-3B, C08F8.10, ceh-43, egg-6, exc-1, exc-3, exc-4, exc-5, exc-6, exc-7, exc-8, exc-9, gck-3, ifa-3, ifb-1, ifc-2, K12H4.t1, lam-1, let-4, let-51, let-526,
let-653, lin-17, mau-2, mig-10, mig-6, mua-6, nhr-67, pat-3, rig-6, snfc-5, sptf-3, tbx-33, vha-1, vha-13, vha-4, vha-8, wnk-1

Phenotype: excretory cell morphology variant
Any variation in the morphological appearance of the excretory cell compared to control animals.
Identifier: WBPhenotype:0000916
Parent terms: is a cell morphology variant; is a excretory secretory system morphology variant
Child terms with annotated genes: excretory canal morphology variant (44)
